Map3k12
Mus musculus, miEAA, miRTarBase mature

microRNAs (11):
- mmu-miR-301b-3p
- mmu-miR-105
- mmu-miR-150-5p
- mmu-miR-19a-3p
- mmu-miR-19b-3p
- mmu-miR-130b-3p
- mmu-miR-301a-3p
- mmu-miR-291b-3p
- mmu-miR-130a-3p
- mmu-miR-5127
- mmu-miR-721
